microRNA set: response to interleukin-1 (GO:0070555)
Species: Homo sapiens
Database: miEAA, GO Annotations indirect mature

microRNAs (394):
hsa-let-7a-2-3p, hsa-let-7a-5p, hsa-let-7b-5p, hsa-let-7d-5p, hsa-let-7g-3p, hsa-miR-1-3p, hsa-miR-101-3p, hsa-miR-106a-5p, hsa-miR-106b-5p, hsa-miR-1225-3p, hsa-miR-1226-3p, hsa-miR-1229-5p, hsa-miR-1233-3p, hsa-miR-1233-5p, hsa-miR-1236-3p, hsa-miR-1238-3p, hsa-miR-124-3p, hsa-miR-1247-3p, hsa-miR-1249-5p, hsa-miR-1253, hsa-miR-1256, hsa-miR-125a-5p, hsa-miR-1260b, hsa-miR-1261, hsa-miR-1262,
hsa-miR-1268a, hsa-miR-1268b, hsa-miR-1273h-5p, hsa-miR-1276, hsa-miR-1289, hsa-miR-1293, hsa-miR-1303, hsa-miR-1304-5p, hsa-miR-130a-3p, hsa-miR-132-3p, hsa-miR-1343-5p, hsa-miR-135a-5p, hsa-miR-135b-5p, hsa-miR-140-5p, hsa-miR-142-3p, hsa-miR-144-3p, hsa-miR-1468-3p, hsa-miR-146a-5p, hsa-miR-146b-3p, hsa-miR-146b-5p, hsa-miR-149-3p, hsa-miR-149-5p, hsa-miR-150-5p, hsa-miR-153-3p, hsa-miR-155-3p,
hsa-miR-155-5p, hsa-miR-15a-5p, hsa-miR-15b-5p, hsa-miR-16-5p, hsa-miR-17-3p, hsa-miR-17-5p, hsa-miR-181d-3p, hsa-miR-1827, hsa-miR-186-5p, hsa-miR-190a-3p, hsa-miR-1910-3p, hsa-miR-192-5p, hsa-miR-193b-3p, hsa-miR-195-5p, hsa-miR-196a-5p, hsa-miR-197-3p, hsa-miR-197-5p, hsa-miR-1976, hsa-miR-19a-3p, hsa-miR-19b-3p, hsa-miR-203a-3p, hsa-miR-204-5p, hsa-miR-205-5p, hsa-miR-206, hsa-miR-20a-5p,
hsa-miR-21-5p, hsa-miR-214-5p, hsa-miR-215-5p, hsa-miR-216b-3p, hsa-miR-218-5p, hsa-miR-22-3p, hsa-miR-221-3p, hsa-miR-222-3p, hsa-miR-224-3p, hsa-miR-23b-3p, hsa-miR-24-3p, hsa-miR-26b-5p, hsa-miR-297, hsa-miR-298, hsa-miR-29b-3p, hsa-miR-302b-3p, hsa-miR-302b-5p, hsa-miR-302c-5p, hsa-miR-302d-5p, hsa-miR-3065-5p, hsa-miR-30a-5p, hsa-miR-30b-3p, hsa-miR-30c-1-3p, hsa-miR-30c-2-3p, hsa-miR-30c-5p,
hsa-miR-30e-5p, hsa-miR-31-5p, hsa-miR-3117-5p, hsa-miR-3120-3p, hsa-miR-3122, hsa-miR-3125, hsa-miR-3132, hsa-miR-3134, hsa-miR-3149, hsa-miR-3150a-3p, hsa-miR-3150a-5p, hsa-miR-3150b-5p, hsa-miR-3154, hsa-miR-3160-3p, hsa-miR-3160-5p, hsa-miR-3161, hsa-miR-3162-3p, hsa-miR-3163, hsa-miR-3175, hsa-miR-3178, hsa-miR-3184-3p, hsa-miR-3198, hsa-miR-3202, hsa-miR-320a-3p, hsa-miR-324-5p,
hsa-miR-328-3p, hsa-miR-329-3p, hsa-miR-330-5p, hsa-miR-335-5p, hsa-miR-33a-5p, hsa-miR-33b-5p, hsa-miR-34a-5p, hsa-miR-34b-3p, hsa-miR-34c-5p, hsa-miR-3606-3p, hsa-miR-3606-5p, hsa-miR-3609, hsa-miR-3614-5p, hsa-miR-362-3p, hsa-miR-3620-3p, hsa-miR-363-5p, hsa-miR-3646, hsa-miR-3652, hsa-miR-3662, hsa-miR-3664-3p, hsa-miR-3664-5p, hsa-miR-3672, hsa-miR-3685, hsa-miR-3686, hsa-miR-3688-3p,
hsa-miR-3689a-3p, hsa-miR-3689b-3p, hsa-miR-3689c, hsa-miR-3689d, hsa-miR-3691-3p, hsa-miR-371b-5p, hsa-miR-373-3p, hsa-miR-374a-5p, hsa-miR-375-3p, hsa-miR-377-5p, hsa-miR-381-3p, hsa-miR-383-3p, hsa-miR-384, hsa-miR-3908, hsa-miR-3913-5p, hsa-miR-3916, hsa-miR-3919, hsa-miR-3924, hsa-miR-3929, hsa-miR-3937, hsa-miR-3940-3p, hsa-miR-3941, hsa-miR-410-3p, hsa-miR-421, hsa-miR-423-3p,
hsa-miR-424-3p, hsa-miR-424-5p, hsa-miR-4282, hsa-miR-4284, hsa-miR-4294, hsa-miR-4300, hsa-miR-4309, hsa-miR-4311, hsa-miR-4324, hsa-miR-4430, hsa-miR-4433a-3p, hsa-miR-4434, hsa-miR-4436a, hsa-miR-4478, hsa-miR-4483, hsa-miR-4484, hsa-miR-4486, hsa-miR-4493, hsa-miR-4495, hsa-miR-4504, hsa-miR-4505, hsa-miR-4508, hsa-miR-450a-1-3p, hsa-miR-4510, hsa-miR-4514,
hsa-miR-4516, hsa-miR-4522, hsa-miR-4534, hsa-miR-4537, hsa-miR-455-3p, hsa-miR-4645-5p, hsa-miR-4649-3p, hsa-miR-4652-3p, hsa-miR-4673, hsa-miR-4686, hsa-miR-4692, hsa-miR-4695-5p, hsa-miR-4698, hsa-miR-4701-3p, hsa-miR-4709-3p, hsa-miR-4722-3p, hsa-miR-4722-5p, hsa-miR-4724-5p, hsa-miR-4728-5p, hsa-miR-4742-3p, hsa-miR-4743-3p, hsa-miR-4755-3p, hsa-miR-4768-3p, hsa-miR-4775, hsa-miR-4786-5p,
hsa-miR-4797-5p, hsa-miR-484, hsa-miR-485-5p, hsa-miR-490-5p, hsa-miR-491-5p, hsa-miR-497-5p, hsa-miR-5000-3p, hsa-miR-500a-3p, hsa-miR-500a-5p, hsa-miR-5011-5p, hsa-miR-503-5p, hsa-miR-505-3p, hsa-miR-508-5p, hsa-miR-5093, hsa-miR-510-5p, hsa-miR-512-5p, hsa-miR-513a-3p, hsa-miR-513c-3p, hsa-miR-514a-3p, hsa-miR-514b-3p, hsa-miR-516b-5p, hsa-miR-5193, hsa-miR-5196-3p, hsa-miR-5197-3p, hsa-miR-520c-3p,
hsa-miR-520g-3p, hsa-miR-520h, hsa-miR-522-3p, hsa-miR-532-3p, hsa-miR-545-5p, hsa-miR-548a-3p, hsa-miR-548ad-3p, hsa-miR-548ah-5p, hsa-miR-548aj-5p, hsa-miR-548ar-3p, hsa-miR-548aw, hsa-miR-548az-3p, hsa-miR-548e-3p, hsa-miR-548f-3p, hsa-miR-548f-5p, hsa-miR-548g-5p, hsa-miR-548x-5p, hsa-miR-551b-5p, hsa-miR-552-5p, hsa-miR-5582-3p, hsa-miR-5584-5p, hsa-miR-5591-5p, hsa-miR-567, hsa-miR-5690, hsa-miR-5692a,
hsa-miR-5696, hsa-miR-5703, hsa-miR-576-3p, hsa-miR-5787, hsa-miR-579-3p, hsa-miR-583, hsa-miR-585-3p, hsa-miR-587, hsa-miR-590-3p, hsa-miR-591, hsa-miR-599, hsa-miR-603, hsa-miR-605-3p, hsa-miR-6073, hsa-miR-6077, hsa-miR-6083, hsa-miR-6086, hsa-miR-6126, hsa-miR-6127, hsa-miR-6129, hsa-miR-6130, hsa-miR-6133, hsa-miR-6134, hsa-miR-627-3p, hsa-miR-630,
hsa-miR-633, hsa-miR-642b-5p, hsa-miR-647, hsa-miR-6499-3p, hsa-miR-6500-3p, hsa-miR-6502-3p, hsa-miR-6504-3p, hsa-miR-6510-3p, hsa-miR-6511a-5p, hsa-miR-6512-3p, hsa-miR-6513-5p, hsa-miR-6514-3p, hsa-miR-6516-5p, hsa-miR-660-3p, hsa-miR-661, hsa-miR-664b-3p, hsa-miR-665, hsa-miR-670-3p, hsa-miR-6715b-3p, hsa-miR-6720-5p, hsa-miR-6726-5p, hsa-miR-6727-3p, hsa-miR-6736-5p, hsa-miR-6742-3p, hsa-miR-6745,
hsa-miR-6747-3p, hsa-miR-6748-5p, hsa-miR-675-5p, hsa-miR-6756-5p, hsa-miR-6760-5p, hsa-miR-6761-5p, hsa-miR-6763-5p, hsa-miR-6765-5p, hsa-miR-6766-5p, hsa-miR-6769a-5p, hsa-miR-6769b-5p, hsa-miR-6770-5p, hsa-miR-6776-5p, hsa-miR-6779-5p, hsa-miR-6780a-3p, hsa-miR-6780a-5p, hsa-miR-6785-5p, hsa-miR-6788-5p, hsa-miR-6797-5p, hsa-miR-6799-5p, hsa-miR-6807-5p, hsa-miR-6808-5p, hsa-miR-6811-3p, hsa-miR-6817-3p, hsa-miR-6821-5p,
hsa-miR-6825-5p, hsa-miR-6828-5p, hsa-miR-6838-5p, hsa-miR-6842-3p, hsa-miR-6847-3p, hsa-miR-6849-3p, hsa-miR-6851-5p, hsa-miR-6859-5p, hsa-miR-6864-3p, hsa-miR-6866-5p, hsa-miR-6869-5p, hsa-miR-6878-5p, hsa-miR-6880-5p, hsa-miR-6881-3p, hsa-miR-6883-3p, hsa-miR-6883-5p, hsa-miR-6884-5p, hsa-miR-6893-5p, hsa-miR-7-5p, hsa-miR-7106-5p, hsa-miR-7111-3p, hsa-miR-7160-5p, hsa-miR-744-5p, hsa-miR-7515, hsa-miR-766-3p,
hsa-miR-770-5p, hsa-miR-7847-3p, hsa-miR-7977, hsa-miR-8082, hsa-miR-8485, hsa-miR-873-3p, hsa-miR-877-3p, hsa-miR-877-5p, hsa-miR-887-3p, hsa-miR-887-5p, hsa-miR-9-5p, hsa-miR-920, hsa-miR-92a-2-5p, hsa-miR-92a-3p, hsa-miR-93-3p, hsa-miR-939-5p, hsa-miR-940, hsa-miR-944, hsa-miR-96-5p
